Gene set: acidic amino acid transmembrane transporter activity
Species: Homo sapiens
Database: Harmonizome dataset GO Molecular Function Annotations
Description: Catalysis of the transfer of acidic amino acids from one side of a membrane to the other. Acidic amino acids have a pH below 7. (Gene Ontology, GO_0015172)
Link: http://amigo.geneontology.org/amigo/term/GO:0015172
Set type: molecular function
Association: gene-molecular function associations from curated gene annotations
Measurement: association by literature curation

Genes (13):
- SLC17A6 (solute carrier family 17 member 6)
- SLC17A7 (solute carrier family 17 member 7)
- SLC17A8 (solute carrier family 17 member 8)
- SLC1A1 (solute carrier family 1 member 1)
- SLC1A2 (solute carrier family 1 member 2)
- SLC1A3 (solute carrier family 1 member 3)
- SLC1A6 (solute carrier family 1 member 6)
- SLC1A7 (solute carrier family 1 member 7)
- SLC25A12 (solute carrier family 25 member 12)
- SLC25A13 (solute carrier family 25 member 13)
- SLC25A22 (solute carrier family 25 member 22)
- SLC38A7 (solute carrier family 38 member 7)
- SLC7A11 (solute carrier family 7 member 11)
